OSTEOCHONDRODYSPLASIA, BRACHYDACTYLY, AND OVERLAPPING MALFORMED DIGITS
Homo sapiens, Rat Genome Database disease ontology annotations

This disease is characterized by bilateral symmetric skeletal defects that primarily affect the limbs. Affected individuals have mild short stature due to shortening of the lower leg bones, as well as hand and foot malformations, predominantly brachydactyly and overlapping digits. Other skeletal defects include scoliosis, dislocated patellae and fibulae, and pectus excavatum.

Identifier: DOID:9009343
Synonyms: CHST11-related disorder; OCBMD
Parent terms: is a brachydactyly; is a osteochondrodysplasia
Evidence codes: IAGP association of genotype and phenotype

Genes annotated directly (1):
- CHST11 (carbohydrate sulfotransferase 11): IAGP from ClinVar; IAGP from OMIM; IAGP from ClinVar PMID:25741868
